Organism: Gallus gallus
Source: Gene Ontology annotations
Aspect: biological process
Evidence codes: IMP mutant phenotype

Genes annotated directly (1):
- SHH (sonic hedgehog): involved in, IMP PMID:11336495

GO term: optic nerve morphogenesis
The process in which the anatomical structure of the optic nerve is generated and organized. The sensory optic nerve originates from the bipolar cells of the retina and conducts visual information to the brainstem. The optic nerve exits the back of the eye in the orbit, enters the optic canal, and enters the central nervous system at the optic chiasm (crossing) where the nerve fibers become the optic tract just prior to entering the hindbrain.
Identifier: GO:0021631
Parent terms: is a cranial nerve morphogenesis; part of optic nerve development
